Organism: Candida dubliniensis CD36
Source: Gene Ontology annotations
Aspect: molecular function
Evidence codes: IEA electronic annotation

Genes annotated directly (3):
- CD36_23900 (uncharacterized protein): enables, IEA
- CAR1 (arginase): enables, IEA
- AFP99 (Afp99p): enables, IEA

GO term: hydrolase activity, acting on carbon-nitrogen (but not peptide) bonds, in linear amidines
Catalysis of the hydrolysis of any non-peptide carbon-nitrogen bond in a linear amidine, a compound of the form R-C(=NH)-NH2.
Identifier: GO:0016813
Parent terms: is a hydrolase activity, acting on carbon-nitrogen (but not peptide) bonds
